ZNF547 (zinc finger protein 547)
Homo sapiens, ChEA3 tissue library, endocrine glands

Content: genes co-expressed with the factor in samples of this tissue

Co-expressed genes (300):
YBX1P10 FTH1P21 C16orf95 GSTT4 EEF1A1P14 RP11-100N21.1 SLC27A5 PRDX2P1 SULT1C4 PANO1 MRPL22 RD3 FTH1P16 RP11-52B19.10 FTH1P5 C1orf167 MRPS11 RPSAP54 IZUMO2 PFN1P1 RP11-486A14.1 WDR17 POLR2G TMC1 SPATA21
PAM16 CIAO3 WNK4 PRKN SLC6A11 TMEM11 RP11-887P2.3 YBX1P6 CLEC1A LIPC RP11-366M4.15 SLC25A26 STRADB RBMY2FP FBXO4 RTKN2 AC002075.4 AAMDC ATP6V0CP3 LLNLF-176F2.1 HNRNPA1P42 RP11-478C6.1 STX2 ZNF971P RP11-126O22.1
RP11-344N17.12 CTD-2575K13.6 CTD-2561J22.1 RP11-34P13.16 RP11-297L17.6 RP11-430H12.2 QRSL1 EIF5AL1 PCDHB16 SLC36A2 SMYD4 CELP SEPTIN7P2 AC139143.2 MCRIP1 SLC25A18 FAH UQCRHL COQ6 MEFV KCNN1 LA16C-3G11.7 ERMN BOLA2 PGAM1P5
PSMD10P2 MRPL12 ZUP1 DCTN6 IARS2P1 BCAS4 BOLA2B DISP3 TCEA1P2 CLLU1 RP11-291L22.9 CTB-50E14.5 RPS14P8 CPS1 RPL21P134 CETN2 PPP2R3B RP11-175B9.2 FBXO43 ICOSLG KLHL35 GSTO2 KRT1 DDX25 IGHVII-23-1
MTND1P10 CRX MCRIP2 SELENOK ZNF667 CHRNB4 WDR83OS CCDC197 GADD45GIP1 RADX SLX1B HNRNPA1P8 AC019109.1 CACNG8 BAHD1 HSH2D RP11-390M11.1 THAP2 C1orf105 PIGC CCL22 DUSP28 TRMT6 AC016712.1 RP11-648O15.1
RP11-34P1.1 RP11-599B13.6 CMB9-22P13.1 TKFC RUVBL1 TIPE1 C14orf39 DHRS4L2 ANKRA2 DSG3 RP11-2I17.1 C1orf50 CASTOR3P COG4 POTEG CELF5 ZNF665 ZNF529 MIMS2 AC069542.1 SLC6A16 CHP2 ZNF90 PIGX ZNF93
ZSCAN12 PRDX2 RIPPLY3 GRK4 MXI1 HSP90AB3P COA4 HEMGN GRM1 KIF19 BTG3 RP11-531F16.3 FTH1P4 OARD1 ARPC1A AQP6 NLGN4Y RP11-226E21.4 PTAFR KCNG1 SLC13A1 ACTBP2 OCIAD2 SCAND1 DNAJA4
POMC CTC-260F20.3 FTLP3 AMD1P4 MTRNR2L13 UQCRH RPL17-C18orf32 DDX55 GMPR RP11-64C12.3 MED12L EIF2S2 TAF7 IGHVII-20-3 AP000662.9 PLEKHJ1 ZNF829 IRAG1 IMPA2 INGX MITD1 PLCXD1 SNCA MIOX GNG4
RP11-570G20.1 MT3 ZFP30 MTND4P35 RP11-624J6.2 SDHAF4 KLF3 ACTR6 RP11-190G13.4 ZNF675 PITHD1 RP11-804M7.1 NMNAT1 ATG10 ISCA1P1 LRRC37A ADH4 HAUS1 FNBP1P1 F2RL3 ATP5F1EP2 KATNAL2 ISCA1 RP11-490G8.1 SLC2A1
ACTBP11 TSC22D4 BMAL2 ZNF347 SLC24A4 GARNL3 IQCC EIF1AY GTF2IP13 UBBP4 SLC25A39 PRRT3 NREP ZDHHC24 RP11-288G3.3 LAMTOR1 AP003068.18 GOLGA8R SANBR ASB16 KIR3DX1 CICP27 DISP2 JSRP1 RPL5P22
RILPL1 RPL29P12 DNAI7 TRIP13 SPAG7 GFAP GFOD2 CNOT10 BKGD HBBP1 MRPS33 DGCR5 MIF FBXO36 UQCR11 MR1 NSUN5 TOGARAM2 ZC2HC1C MRPL44 TBC1D17 RPL7P44 EPN1 AHI1 FAM184B
RNF125 CEP76 SLX1A RAB40B SLC25A51 POLR3K FAM47E DOC2A COA6 SLC35E2A PIPOX RPSAP44 RPF2 FTH1P23 CENPL CFAP300 FAM86B3P HAP1 PCBD2 ARHGEF9 RP11-208P4.1 HSPA12A GCM1 MICU2 SEPTIN1
